Organism: Homo sapiens
Source: ChEA3 tissue library, other lower GI
Content: genes co-expressed with the factor in samples of this tissue

Co-expressed genes (300):
PCDHGB5, UNC5B, RAI14, LAMA1, FAM43A, EDA2R, RND3, SEPTIN11, DYRK3, LOX, SYT11, ULBP2, F2R, IL20, STC2, F2RL2, INSYN2B, ZMAT3, TNFRSF19, NETO1, PCDHGA4, GOLGA7, ASAP1, SCD, AC008522.1,
SPRED2, EHD3, HTR1B, FRMD6, XPOT, PCDHGB1, DRAM1, RP11-310H4.6, RAB3B, GJA3, FOLR3, DKK3, CCND1, PDCD1LG2, GARS1, TNFSF4, OR1F2P, DGKI, ANTXR1, FAP, SYPL2, MARCHF4, LPCAT2, BACE1, ALDH1L2,
TIMP2, TPM4, PCDHGB7, PCDHGA12, GABRA5, DPY19L2P5, KRT34, CDK15, CDK2AP1, RP11-730A19.9, SPOCD1, HTR2B, ZNF281, GDF1, FMN2, PPM1AP1, PCDHGA11, ARHGAP23, SCRN1, KRTAP1-5, OXTR, ACVR1, EGFR, BICC1, KIF26B,
PDGFC, MKX, SCN8A, RPLP1P13, PCDHGB2, VAT1L, ULBP3, PRRX1, ITPRIP, FAM180A, SLC7A11, ASNS, RAB23, ULBP1, NXPH4, MSANTD3, MTMR2, WNK1, CYP2F2P, DUSP7, DCSTAMP, FADS1, FADS2, SPOCK1, GAL3ST2,
NT5E, PCDHGA3, AC000078.5, AHRR, LOXL2, LOXL4, IARS1, CEMIP, PCDHGA2, CITED2, FOXL2NB, DCBLD2, GPNMB, SRPX2, KIRREL1, MMP14, MAP1LC3B, RNF24, SPIRE1, MOSPD1, TEAD1, TRIB3, PDGFRB, CLMP, DIRC1,
CDH2, LTBP2, SPMAP2L, SYS1-DBNDD2, ARNT2, GLIS3, HS3ST3A1, DOCK11, PHTF2, LATS2, CALD1, VCL, TGFBI, ADAM12, PCDHGA7, SPMAP2, STS, TPBG, VAX2, SULF1, RP11-111F5.2, MRAS, UBQLN2, ITGAV, ITGA11,
IRS1, CALU, HLCS, SH3PXD2A, CDH4, MAGOH3P, RECK, RP4-614C10.1, VIM, RP11-560O20.1, FIGN, PRELP, MYO5A, SERINC4, PATL1, GATAD2B, PCDHGA9, RP11-187C18.3, HOXD10, FAM171B, AXL, RAB39B, MTND4P14, MED1, FAM167A,
HOXD13, CNNM1, ARHGAP24, TFAP2C, CGB7, ANXA5, UBAP2L, SACS, TRAM2, DDR2, SLC41A1, RP11-697E2.10, CAMK1G, MAML2, TBX3, SENP1, HEG1, AC006987.4, RP11-381E24.1, NUAK1, AC004231.7, STT3A, KDELR3, PXDN, KIF3C,
CBS, TMX4, RP11-589M4.4, GSK3B, TPP1, PCDH10, GORASP2, LINC02693, AFAP1, THBS2, OR1F1, COL8A1, KLHL29, MID2, PAMR1, RP11-100G15.7, ABCC4, RBFOX2, SLC6A9, RP11-100E13.3, IKBIP, UBASH3B, RP11-598P20.3, PSG10P, MMP2,
ACTBL2, PRH1-PRR4, TENM4, CUL4B, PLBD2, C1QTNF7, RP11-244H3.4, TRBV12-4, GLI2, PCDHGB3, AC012065.5, TSLIG3A, PEA15, RPL21P133, HCN2, AF001550.9, INHBA, WNT5A, LRCH2, SRP68P3, YWHAQP6, DAB2, PCDHGA1, CDC42EP3, NTF4,
FAM124A, ELFN2, C1orf198, CHAC1, SV2A, FSCN1, GPR176, ARHGAP23P1, DLX2, TMTC1, RPS26P15, WASF3, MBTPS2, KLF17P2, TMEM185B, ATMIN, FILIP1L, RHBDD1, PEAR1, MINAR1, RP5-1142J19.2, CRIM1, PHKA1, STX2, FBXO10,
PPP2R3A, LRP12, CACNG7, PXK, SPMIP4, AK5, TBC1D20, SLFN5, GLI3, NR2F2, FBXL7, MPZL1, TPGS2, RP11-554D15.2, FAF2, GPR137B, MXRA7, RP11-403B2.3, NEMP1, C14orf132, HASPIN, SLC16A2, ZNF516, TAB2, DPYSL2

Transcription factor: ETV5 (ETS variant transcription factor 5)
